Disease: Miller-Dieker lissencephaly syndrome
Species: Homo sapiens
Database: Alliance of Genome Resources disease annotations
Description: A syndrome characterized by classical lissencephaly and distinct facial features and has material basis in submicroscopic deletions of 17p13.3, including the LIS1 gene.
Identifier: DOID:0060469
Synonyms: chromosome 17p13.3 deletion syndrome; MDCR; MDLS; MDS; MDS chromosome 17p13.3 deletion syndrome; Miller-Dieker lissencephaly
Parent terms: is a lissencephaly; is a autosomal dominant disease; is a chromosomal deletion syndrome
Evidence codes: IEA electronic annotation

Associated genes (5):
- PAFAH1B1 (platelet activating factor acetylhydrolase 1b regulatory subunit 1): implicated via orthology, IEA based on Pafah1b1 (Mmu)
- MNT (MAX network transcriptional repressor): implicated via orthology, IEA based on Mnt (Mmu)
- HIC1 (HIC ZBTB transcriptional repressor 1): implicated via orthology, IEA based on Hic1 (Mmu)
- DPH1 (diphthamide biosynthesis 1): implicated via orthology, IEA based on Dph1 (Mmu)
- YWHAE (tyrosine 3-monooxygenase/tryptophan 5-monooxygenase activation protein epsilon): implicated via orthology, IEA based on Ywhae (Mmu)
